# hypopharynx anlage

Organism: Drosophila melanogaster
Source: Alliance of Genome Resources curated wild-type expression

A(n) anlage that develops into some hypopharynx inclusive primordium. It develops from some hypopharynx anlage in statu nascendi.

Genes expressed here (15):
- Awh (Arrowhead): (embryonic stage 7, RNA in situ); (embryonic stage 8, RNA in situ)
- ckn (caskin): (embryonic stage 7, RNA in situ); (embryonic stage 8, RNA in situ)
- gsb (gooseberry): (embryonic stage 8, RNA in situ); (embryonic stage 7, RNA in situ)
- gt (giant): (embryonic stage 7, RNA in situ) PMID:15385159; (embryonic stage 6, RNA in situ) PMID:15385159
- hry (hairy): (embryonic stage 7, RNA in situ); (embryonic stage 8, RNA in situ)
- kn (knot): (embryonic stage 7, RNA in situ); (embryonic stage 8, RNA in situ)
- lab (labial): (embryonic stage 8, RNA in situ); (embryonic stage 7, RNA in situ)
- Lac (Lachesin): (embryonic stage 7, RNA in situ); (embryonic stage 8, RNA in situ)
- Lim1 (LIM homeobox 1): (embryonic stage 7, RNA in situ); (embryonic stage 8, RNA in situ)
- Meltrin (meltrin): (embryonic stage 8, RNA in situ); (embryonic stage 7, RNA in situ)
- mid (midline): (embryonic stage 8, RNA in situ); (embryonic stage 7, RNA in situ)
- pxb (pxb): (embryonic stage 8, RNA in situ); (embryonic stage 7, RNA in situ)
- Shrm (Shroom): (embryonic stage 7, RNA in situ); (embryonic stage 8, RNA in situ)
- sktl (skittles): (embryonic stage 7, RNA in situ); (embryonic stage 8, RNA in situ)
- trn (tartan): (embryonic stage 8, RNA in situ); (embryonic stage 7, RNA in situ)

Identifier: FBbt:00005442
Parent terms: is a developing embryonic structure; is a anlage; part of foregut anlage
